Structure: hindlimb digit 1 phalanx cartilage condensation
Species: Mus musculus
Database: Alliance of Genome Resources curated wild-type expression
Identifier: EMAPA:18107
Parent terms: is a hindlimb phalanx cartilage condensation; part of hindlimb digit 1 mesenchyme
Aspect: anatomical structure

Genes expressed here (1):
- Gli1 (GLI-Kruppel family member GLI1): (TS22, RNA in situ) PMID:9152005
